Organism: Mus musculus
Source: TFLink, small-scale evidence

Targets (3):
- Gata4 (GATA binding protein 4): inferred by curator [TRRUST]; PMID 29087512, 12606418
- Lhx9 (LIM homeobox protein 9): inferred by curator [TRRUST]; PMID 18577233, 29087512
- Sox9 (SRY (sex determining region Y)-box 9): inferred by curator [TRRUST]; PMID 17540364, 29087512

Transcription factor: Zfpm2 (zinc finger protein, multitype 2)
